Syndactyly
Homo sapiens, Human Phenotype Ontology gene annotations

Webbing or fusion of the fingers or toes, involving soft parts only or including bone structure. Bony fusions are referred to as "bony" syndactyly if the fusion occurs in a radio-ulnar axis. Fusions of bones of the fingers or toes in a proximo-distal axis are referred to as "symphalangism".

Identifier: HP:0001159
Synonyms: Webbed fingers or toes
Parent terms: is a Abnormal digit morphology
Child terms with annotated genes: Toe syndactyly (258); Finger syndactyly (213); Cutaneous syndactyly (119)

Genes with this phenotype in their diseases (163):
- ANKRD11: KBG syndrome (OMIM:148050)
- AP2M1: Epilepsy with myoclonic-atonic seizures (ORPHA:1942, very rare)
- ARL6: Bardet-Biedl syndrome 1 (OMIM:209900); Bardet-Biedl syndrome (ORPHA:110, occasional)
- ASXL1: Bohring-Opitz syndrome (OMIM:605039, 3/7)
- B3GLCT: Peters plus syndrome (OMIM:261540)
- BBIP1: Bardet-Biedl syndrome (ORPHA:110, occasional)
- BBS1: Bardet-Biedl syndrome 1 (OMIM:209900); Bardet-Biedl syndrome (ORPHA:110, occasional)
- BBS10: Bardet-Biedl syndrome (ORPHA:110, occasional)
- BBS12: Bardet-Biedl syndrome (ORPHA:110, occasional)
- BBS2: Bardet-Biedl syndrome (ORPHA:110, occasional)
- BBS4: Bardet-Biedl syndrome (ORPHA:110, occasional); Bardet-Biedl syndrome 4 (OMIM:615982, 2/3)
- BBS5: Bardet-Biedl syndrome (ORPHA:110, occasional); Bardet-Biedl syndrome 5 (OMIM:615983)
- BBS7: Bardet-Biedl syndrome (ORPHA:110, occasional)
- BBS9: Bardet-Biedl syndrome (ORPHA:110, occasional); Bardet-Biedl syndrome 9 (OMIM:615986, 2/2)
- BCOR: microphthalmia, syndromic 1 (OMIM:309800, 4/4)
- BHLHA9: Camptosynpolydactyly, complex (OMIM:607539, 1/1)
- BLM: Bloom syndrome (OMIM:210900)
- CACNA1G (calcium voltage-gated channel subunit alpha1 G): spinocerebellar ataxia 42, early-onset, severe, with neurodevelopmental deficits (OMIM:618087, 1/4)
- CCDC22: Ritscher-Schinzel syndrome 2 (OMIM:300963)
- CCDC28B (coiled-coil domain containing 28B): Bardet-Biedl syndrome 1 (OMIM:209900)
- CDAN1: anemia, congenital dyserythropoietic, type 1a (OMIM:224120, occasional)
- CDIN1 (CDAN1 interacting nuclease 1): congenital dyserythropoietic anemia type type 1B (OMIM:615631, occasional)
- CDKN1C: Silver-Russell syndrome due to a point mutation (ORPHA:397590, frequent)
- CEP19: Bardet-Biedl syndrome (ORPHA:110, occasional)
- CEP290: Bardet-Biedl syndrome (ORPHA:110, occasional)
- CEP295: Seckel syndrome 11 (OMIM:620767, 1/4)
- CFAP418 (cilia and flagella associated protein 418): Bardet-Biedl syndrome (ORPHA:110, occasional)
- CHD2: Epilepsy with myoclonic-atonic seizures (ORPHA:1942, very rare)
- CHRNG: autosomal recessive multiple pterygium syndrome (OMIM:265000)
- CHSY1: temtamy preaxial brachydactyly syndrome (OMIM:605282, 10/10)
- CILK1: endocrine-cerebro-osteodysplasia syndrome (OMIM:612651, 6/6)
- CPLANE1: Orofaciodigital syndrome type 6 (ORPHA:2754, frequent)
- CREBBP: Rubinstein-Taybi syndrome due to CREBBP mutations (OMIM:180849, 1/1); Rubinstein-Taybi syndrome due to CREBBP mutations (ORPHA:353277, occasional)
- CRIPT: Rothmund-Thomson syndrome type 3 (OMIM:615789)
- DCHS1 (dachsous cadherin-related 1): Cerebrofacioarticular syndrome (ORPHA:314679, frequent)
- DHODH: postaxial acrofacial dysostosis (OMIM:263750)
- DLL4: Adams-Oliver syndrome 6 (OMIM:616589, 4/23)
- DLX5: split hand-foot malformation 1 (OMIM:183600, frequent)
- DSP: lethal acantholytic epidermolysis bullosa (OMIM:609638, 1/2)
- DVL3: autosomal dominant Robinow syndrome 3 (OMIM:616894, 1/4)
- DYNC2I1: short-rib thoracic dysplasia 8 with or without polydactyly (OMIM:615503)
- EEFSEC (eukaryotic elongation factor, selenocysteine-tRNA specific): neurodevelopmental disorder with progressive spasticity and brain abnormalities (OMIM:621102, 2/9)
- EP300: Rubinstein-Taybi syndrome due to EP300 haploinsufficiency (ORPHA:353284, occasional); Rubinstein-Taybi syndrome due to CREBBP mutations (OMIM:180849, 1/1); Rubinstein-Taybi syndrome due to EP300 haploinsufficiency (OMIM:613684, occasional)
- ERI1: spondyloepimetaphyseal dysplasia, Guo-Campeau type (OMIM:620663, 5/5); Hoxha-Aliu syndrome (OMIM:620662, 1/1)
- ESCO2: Roberts-SC phocomelia syndrome (OMIM:268300)
- FAM149B1: Orofaciodigital syndrome type 6 (ORPHA:2754, frequent)
- FAT4: Hennekam lymphangiectasia-lymphedema syndrome 2 (OMIM:616006, 2/8); Cerebrofacioarticular syndrome (ORPHA:314679, frequent)
- FBLN1: FBLN1-related developmental delay-central nervous system anomaly-syndactyly syndrome (ORPHA:404451, frequent)
- FGD1: Aarskog-Scott syndrome, X-linked (OMIM:305400)
- FGF10 (fibroblast growth factor 10): Lacrimoauriculodentodigital syndrome (ORPHA:2363, occasional)
- FGFR1 (fibroblast growth factor receptor 1): Pfeiffer syndrome (OMIM:101600); Hartsfield-Bixler-Demyer syndrome (OMIM:615465)
- FGFR2: Saethre-Chotzen syndrome (OMIM:101400); Lacrimoauriculodentodigital syndrome (ORPHA:2363, occasional); Pfeiffer syndrome (OMIM:101600); 1 more
- FGFR3: Lacrimoauriculodentodigital syndrome (ORPHA:2363, occasional)
- FIG4: Yunis-Varon syndrome (ORPHA:3472, frequent)
- FILIP1: neuromuscular disorder, congenital, with dysmorphic facies (OMIM:620775, 1/5)
- FLNA: terminal osseous dysplasia-pigmentary defects syndrome (OMIM:300244, 3/9); Terminal osseous dysplasia-pigmentary defects syndrome (ORPHA:88630, occasional); heterotopia, periventricular, X-linked dominant (OMIM:300049, 1/1)
- FLVCR1: neurodevelopmental disorder with microcephaly, absent speech, and hypotonia (OMIM:621060, 1/1)
- GeneID:105259599: Silver-Russell Syndrome 1 (OMIM:180860)
- GeneID:105804841: polydactyly of a triphalangeal thumb (OMIM:174500, frequent)
- GLI3: Pallister-Hall syndrome (OMIM:146510, 8/21); Greig cephalopolysyndactyly syndrome (OMIM:175700, 32/49); polydactyly, postaxial, type A1 (OMIM:174200, 1/11); 1 more
- GRB10: Silver-Russell syndrome due to maternal uniparental disomy of chromosome 7 (ORPHA:96182, frequent)
- HERC2: Prader-Willi syndrome (OMIM:176270, occasional)
- HMGA2: Silver-Russell syndrome due to a point mutation (ORPHA:397590, frequent)
- HOXA11: radioulnar synostosis with amegakaryocytic thrombocytopenia 1 (OMIM:605432)
- HOXD13 (homeobox D13): brachydactyly-syndactyly syndrome (OMIM:610713)
- IFT172 (intraflagellar transport 172): Bardet-Biedl syndrome (ORPHA:110, occasional)
- IFT27: Bardet-Biedl syndrome (ORPHA:110, occasional)
- IFT56: biliary, renal, neurologic, and skeletal syndrome (OMIM:619534, 2/7)
- IFT74: Bardet-Biedl syndrome (ORPHA:110, occasional)
- IFT81: short-rib thoracic dysplasia 19 with or without polydactyly (OMIM:617895)
- IGF2: Silver-Russell Syndrome 1 (OMIM:180860); Silver-Russell syndrome 3 (OMIM:616489); Silver-Russell syndrome due to a point mutation (ORPHA:397590, frequent)
- INPP4A: neurodevelopmental disorder with growth impairment, quadriparesis, and poor or absent speech (OMIM:621354, 1/1)
- IRX5 (iroquois homeobox 5): craniofacial dysplasia - osteopenia syndrome (OMIM:611174, 2/2)
- KDM6B: neurodevelopmental disorder with coarse facies and mild distal skeletal abnormalities (OMIM:618505, 5/65)
- KIAA0753: Orofaciodigital syndrome type 6 (ORPHA:2754, frequent)
- KICS2: autosomal recessive intellectual developmental disorder 83 (OMIM:621100, 1/7)
- KIF7: Orofaciodigital syndrome type 6 (ORPHA:2754, frequent)
- LEMD3: Isolated osteopoikilosis (ORPHA:166119, very rare)
- LMBR1: laurin-Sandrow syndrome (OMIM:135750)
- LMNA: heart-hand syndrome, Slovenian type (OMIM:610140)
- LRP4: Cenani-Lenz syndactyly syndrome (OMIM:212780, 11/12)
- LTBP1: cutis laxa, autosomal recessive, type 2E (OMIM:619451, 5/8)
- LZTFL1: Bardet-Biedl syndrome (ORPHA:110, occasional)
- MAGEL2: Prader-Willi syndrome (OMIM:176270, occasional)
- MAPKAPK5: neurocardiofaciodigital syndrome (OMIM:619869, 2/3)
- MARK2: autosomal dominant intellectual developmental disorder 76 (OMIM:621285, 1/27)
- MARS2: combined oxidative phosphorylation defect type 25 (OMIM:616430, 1/2)
- MED12: FG syndrome 1 (OMIM:305450)
- MED13L (mediator complex subunit 13L): Developmental delay-facial dysmorphism syndrome due to MED13L deficiency (ORPHA:369891, occasional)
- MEGF8: Carpenter syndrome (ORPHA:65759, very frequent)
- MKKS (MKKS centrosomal shuttling protein): McKusick-Kaufman syndrome (OMIM:236700); Bardet-Biedl syndrome 6 (OMIM:605231); Bardet-Biedl syndrome (ORPHA:110, occasional)
- MKRN3: Prader-Willi syndrome (OMIM:176270, occasional)
- MKRN3-AS1: Prader-Willi syndrome (OMIM:176270, occasional)
- MKS1: Bardet-Biedl syndrome (ORPHA:110, occasional); Meckel syndrome, type 1 (OMIM:249000)
- MTRR: Methylcobalamin deficiency type cblE (ORPHA:2169, occasional)
- NAA10: microphthalmia, syndromic 1 (OMIM:309800, 4/4)
- NARS1: neurodevelopmental disorder with microcephaly, impaired language, and gait abnormalities (OMIM:619091, 1/22); neurodevelopmental disorder with microcephaly, impaired language, epilepsy, and gait abnormalities (OMIM:619092, 1/8)
- NBAS: short stature-optic atrophy-Pelger-Huët anomaly syndrome (OMIM:614800, 2/34)
- NEK1: orofaciodigital syndrome II (OMIM:252100, occasional)
- NEXMIF: Epilepsy with myoclonic-atonic seizures (ORPHA:1942, very rare)
- NIPBL: Cornelia de Lange syndrome 1 (OMIM:122470, 5/12)
- NOTCH1: Adams-Oliver syndrome 5 (OMIM:616028, 2/6)
- NPAP1: Prader-Willi syndrome (OMIM:176270, occasional)
- NPHP1: Bardet-Biedl syndrome (ORPHA:110, occasional)
- NSDHL: CHILD syndrome (ORPHA:139, very rare); CHILD syndrome (OMIM:308050, 1/1)
- OFD1 (OFD1 centriole and centriolar satellite protein): orofaciodigital syndrome I (OMIM:311200, 3/7); Orofaciodigital syndrome type 6 (ORPHA:2754, frequent)
- PDE6D: Orofaciodigital syndrome type 6 (ORPHA:2754, frequent)
- PHF21A: intellectual developmental disorder with behavioral abnormalities and craniofacial dysmorphism with or without seizures (OMIM:618725, 2/7)
- PIBF1: Joubert syndrome 33 (OMIM:617767, 1/6)
- PIK3CA: megalencephaly-capillary malformation-polymicrogyria syndrome (OMIM:602501)
- PLAG1: Silver-Russell syndrome due to a point mutation (ORPHA:397590, frequent)
- POGZ (pogo transposable element derived with ZNF domain): intellectual disability-microcephaly-strabismus-behavioral abnormalities syndrome (OMIM:616364, 3/16)
- PORCN: Focal dermal hypoplasia (ORPHA:2092, frequent)
- PPP1R12A: genitourinary and/or brain malformation syndrome (OMIM:618820, 1/12)
- PTBP1: STAD syndrome (OMIM:621495, 2/23)
- PTDSS1: Lenz-Majewski hyperostotic dwarfism (OMIM:151050)
- PWAR1: Prader-Willi syndrome (OMIM:176270, occasional)
- PWRN1 (Prader-Willi region non-protein coding RNA 1): Prader-Willi syndrome (OMIM:176270, occasional)
- RAB23: Carpenter syndrome (ORPHA:65759, very frequent)
- RAD21: Cornelia de Lange syndrome 4 (OMIM:614701, occasional)
- RAP1B: thrombocytopenia 11 with multiple congenital anomalies and dysmorphic facies (OMIM:620654, 1/3)
- RERE (arginine-glutamic acid dipeptide repeats): neurodevelopmental disorder with or without anomalies of the brain, eye, or heart (OMIM:616975, 1/10)
- RIPK4: Bartsocas-Papas syndrome 1 (OMIM:263650, 5/5)
- ROR2: brachydactyly type B1 (OMIM:113000); autosomal recessive Robinow syndrome (OMIM:268310, 6/21)
- SALL4: Duane-radial ray syndrome (OMIM:607323)
- SBF1: Charcot-Marie-Tooth disease type 4B3 (OMIM:615284, occasional)
- SCAPER: Bardet-Biedl syndrome (ORPHA:110, occasional)
- SCLT1: Bardet-Biedl syndrome (ORPHA:110, occasional)
- SCN1A: Epilepsy with myoclonic-atonic seizures (ORPHA:1942, very rare)
- SDCCAG8: Bardet-Biedl syndrome (ORPHA:110, occasional)
- SEPTIN9: Neuralgic amyotrophy (ORPHA:2901, occasional)
- SLC25A24: Fontaine progeroid syndrome (OMIM:612289, 3/5)
- SLC2A1: Epilepsy with myoclonic-atonic seizures (ORPHA:1942, very rare)
- SLC6A1: Epilepsy with myoclonic-atonic seizures (ORPHA:1942, very rare)
- SNHG14: Prader-Willi syndrome (OMIM:176270, occasional)
- SNORD115-1: Prader-Willi syndrome (OMIM:176270, occasional)
- SNORD116-1: Prader-Willi syndrome (OMIM:176270, occasional)
- SOST: sclerosteosis 1 (OMIM:269500, 1/1)
- SYNGAP1: Epilepsy with myoclonic-atonic seizures (ORPHA:1942, very rare)
- TBX5: Holt-Oram syndrome (OMIM:142900, 7/55)
- TCTN3: Orofaciodigital syndrome type 6 (ORPHA:2754, frequent)
- TGFBR2: Loeys-Dietz syndrome 2 (OMIM:610168, occasional)
- TMEM216: Orofaciodigital syndrome type 6 (ORPHA:2754, frequent)
- TMEM231: Orofaciodigital syndrome type 6 (ORPHA:2754, frequent)
- TOPORS (TOP1 binding arginine/serine rich protein, E3 ubiquitin ligase): Orofaciodigital syndrome type 6 (ORPHA:2754, frequent)
- TP63 (tumor protein p63): Rapp-Hodgkin syndrome (OMIM:129400); limb-mammary syndrome (OMIM:603543); split hand-foot malformation 4 (OMIM:605289); 1 more
- TRA2B: Ramond-Elliott neurodevelopmental syndrome (OMIM:621421, 1/4)
- TRAF7: cardiac, facial, and digital anomalies with developmental delay (OMIM:618164, 5/42)
- TRIM32: Bardet-Biedl syndrome (ORPHA:110, occasional)
- TTC8: Bardet-Biedl syndrome (ORPHA:110, occasional)
- TWIST1: Saethre-Chotzen syndrome (OMIM:101400)
- TXNDC15: meckel syndrome 14 (OMIM:619879, 1/4)
- UBR5: neurodevelopmental disorder with speech delay and behavioral abnormalities (OMIM:621372, 1/1)
- UGGT1: Congenital disorder of glycosylation, type IICC (OMIM:621381, 1/1)
- VAC14: Yunis-Varon syndrome (ORPHA:3472, frequent)
- WASHC5: Ritscher-Schinzel syndrome 1 (OMIM:220210)
- WDPCP: Bardet-Biedl syndrome (ORPHA:110, occasional)
- WDR35: cranioectodermal dysplasia 2 (OMIM:613610, 2/2); short-rib thoracic dysplasia 7 with or without polydactyly (OMIM:614091)
- WNT7A: Santos syndrome (OMIM:613005)
- YY1AP1: Grange syndrome (ORPHA:79094, frequent); grange syndrome (OMIM:602531)
- ZEB2: Mowat-Wilson syndrome due to a ZEB2 point mutation (ORPHA:261552, occasional); Mowat-Wilson syndrome due to monosomy 2q22 (ORPHA:261537, occasional)
- ZNF699: DEGCAGS syndrome (OMIM:619488, 4/13)
- ZSWIM6: acromelic frontonasal dysostosis (OMIM:603671)

Genes in whose patients this phenotype was looked for and not seen (10):
- LEF1 : Ectodermal dysplasia 17 with or without limb malformations (OMIM:621224, 0/9)
- FAAP100 : Fanconi anemia complementation group X (OMIM:621258, 0/1)
- CACNA1C : long QT syndrome 8 (OMIM:618447, 0/15)
- LAMB3 (laminin subunit beta 3): junctional epidermolysis bullosa Herlitz type (OMIM:226700, 0/1)
- LAMA3 (laminin subunit alpha 3): junctional epidermolysis bullosa Herlitz type (OMIM:226700, 0/1)
- CCND2 (cyclin D2): megalencephaly-polymicrogyria-polydactyly-hydrocephalus syndrome 3 (OMIM:615938, 0/12)
- LAMC2 (laminin subunit gamma 2): junctional epidermolysis bullosa Herlitz type (OMIM:226700, 0/1)
- CDH11 : Teebi hypertelorism syndrome 2 (OMIM:619736, 0/18)
- TOP2B : B-cell immunodeficiency, distal limb anomalies, and urogenital malformations (OMIM:609296, 0/3)
- ZRSR2 : orofaciodigital syndrome 21 (OMIM:301132, 0/6)

Further genes annotated to more specific terms (280):
PPP2R3C, TSHZ3, FREM2, ARHGAP31, WDR19, RALA, NXN, BMP2, IFT80, H4C9, BTRC, ADNP, ADAMTS3, FERMT1, APC2, CDH3, FRAS1, IFT122, EPS15L1, FAAP100, IFT52, CTCF, CD96, BRCA2, UBA2,
IRF6, SLC13A1, MYH3, NEDD4L, DONSON, KCTD1, KIFBP, GRIP1, TBC1D24, ERCC4, DDX59, TM2D3, CNTNAP1, MAU2, WNT5A, FANCG, MAPK1, KCNJ8, FANCL, DVL1, CRKL, FBXO11, CRNKL1, XYLT1, DYNC2H1,
FANCE, PSAT1, RNU5B-1, MESP2, FZD2, MYH8, RBM10, IQCE, CSGALNACT1, CERT1, EOGT, FANCF, UBE3A, MAB21L2, CLCF1, SPECC1L, ITPR1, SHH, RPL10, EN1, SATB1, CDH11, BMP4, BCR, GNE,
JUP, TOP2B, VPS13B, IL11RA, ALDH1A2, FANCC, MYRF, RBPJ, FANCI, SETBP1, GTF3C3, RTTN, MAP3K20, RBBP8, BRD4, DDX6, GDF5, FEM1B, FANCD2, LRRC8C, UBE2T, ANTXR1, GPC3, BRIP1, KMT2A,
NSUN2, SLC39A8, TBX22, FANCA, RNU6ATAC, XRCC2, ARL6IP6, SMAD2, DOCK6, DLL3, RAI1, FDFT1, MECP2, EFNB1, MAN1B1, AP1G1, BRCA1, FANCB, HES7, MYCN, FBXW4, CUL4B, SMAD4, KCNJ5, RHOA,
KMT2B, FLI1, GNA11, PUF60, IFT43, SHANK3, WLS, CEP55, MAPRE2, MCTP2, DYNC2LI1, LFNG, SMARCAD1, TTI2, PNPLA6, CDH1, BMS1, SALL1, SYT1, CDC45, ORC1, SMC3, DYNC2I2, PRKD1, PUM1,
SHMT2, FGF9, KCNJ2, PHGDH, PSMD12, GPC4, ZRSR2, ZFX, RB1, HDAC4, MRPS28, EZH2, PIGY, SC5D, SF3B4, ATP6V1B2, SOX5, TBX15, SCARF2, IQSEC2, SVBP, EBF3, DHCR7, ITGB4, SMOC1,
RAD51, SLC6A11, POLR3GL, HEPHL1, FLNB, AKT1, CHUK, MAD2L2, ARCN1, NECTIN4, GJA1, CTNND1, PLEC, DACT1, FBXW11, CNOT2, CEP120, PALB2, JARID2, SEM1, PLXND1, DEAF1, NEK9, TMEM53, RFX7,
BLTP1, TRMT5, DLX6, UBE2A, RBM8A, NR4A2, OTUD6B, GABRA3, FANCM, BAP1, TELO2, TWIST2, TBR1, DDX11, CCBE1, FGF16, TRRAP, IFT140, NECTIN1, ABCC9, SIK3, VPS35L, NSD1, NBN, SEMA5A,
SCNM1, MECOM, MIR17HG, ZMIZ1, CCNQ, JKAMP, BICRA, SUZ12, LEF1, MEIS2, ARMC9, DYRK1A, TTC21B, APC, TBCK, CTNND2, BMPR1B, CAMTA1, SIN3A, RIPPLY2, HDAC8, SMO, SLC12A2, TBC1D32, HYAL2,
H3-3A, NOG, PAX3, MED25, MEF2C, SLX4, ATP9A, POLR3A, TXNL4A, DPYSL5, WNT10B, CKAP2L, SMC1A, TRIO, EBP, SLC12A6, REV3L, PIEZO2, PLAAT3, RFWD3, TFAP2B, KDM5A, TAF4, TMEM94, CACNA1C,
TBX6, PHIP, STAG1, RAD51C, KAT6A
